# Dysdiadochokinesis

Organism: Homo sapiens
Source: Harmonizome dataset DisGeNET Gene-Phenotype Associations
Set type: phenotype
Association: gene-phenotype associations curated from genetic association studies
Measurement: genetic association by data aggregation from genome-wide association and other genetic association studies

A type of ataxia characterized by the impairment of the ability to perform rapidly alternating movements, such as rhythmically tapping the fingers on the knee. (Human Phenotype Ontology, HP_0002075)

Genes (49):
XRCC1, DAB1, SETX, MSTO1, MRE11, POLR3B, ATXN10, PDE8B, KCNC1, ATN1, GRID2, FA2H, POU3F4, ITPR1, PPP2R2B, VLDLR, ATXN1, ERCC8, ABCB7, STUB1, TUBB4A, CCDC88C, KCNJ10, TTC19, COQ8A,
BRAF, RFC1, SLC30A10, ATXN2, GJB1, PDGFB, SLC18A2, ATXN7, PLA2G6, SPTBN2, NFASC, SPG7, XRCC4, SLC20A2, SQSTM1, TTPA, PDGFRB, AFG3L2, JMJD8, FMR1, WDR81, GRM1, SLC9A1, ELOVL4

Link: https://www.disgenet.org/browser/0/1/0/C0234979
